GO term: cellular response to non-ionic osmotic stress
Species: Mus musculus
Database: Gene Ontology annotations
Description: Any process that results in a change in state or activity of a cell (in terms of movement, secretion, enzyme production, gene expression, etc.) as a result of a stimulus indicating an increase or decrease in the concentration of non-ionic solutes (e.g. mannitol, sorbitol) in the environment.
Identifier: GO:0071471
Parent terms: is a response to non-ionic osmotic stress; is a cellular response to osmotic stress
Aspect: biological process
Evidence codes: IMP mutant phenotype

Genes annotated directly (1):
- Ptgs2 (prostaglandin-endoperoxide synthase 2): involved in, IMP PMID:21716255
